chromatin remodeling
Bos taurus, Gene Ontology annotations

A dynamic process of chromatin reorganization resulting in changes to chromatin structure. These changes allow DNA metabolic processes such as transcriptional regulation, DNA recombination, DNA repair, and DNA replication.

Identifier: GO:0006338
Synonyms: chromatin modeling; chromatin modelling; chromatin remodelling
Parent terms: is a chromatin organization
Child terms with annotated genes: nucleosome organization (94); epigenetic regulation of gene expression (171); R-loop processing (8); transcription elongation-coupled chromatin remodeling (12); DNA repair-dependent chromatin remodeling (22)
Aspect: biological process
Evidence codes: IBA biological aspect of ancestor; IEA electronic annotation; ISS sequence or structural similarity; NAS non-traceable author statement

Genes annotated directly (11):
- BMI1 (BMI1 proto-oncogene, polycomb ring finger): involved in, ISS; IEA
- CHD1L (chromodomain helicase DNA binding protein 1 like): involved in, IEA; ISS; IBA
- CHTOP (chromatin target of PRMT1): involved in, ISS; IBA
- COPRS (coordinator of PRMT5 and differentiation stimulator): involved in, IEA; ISS
- HMGB1 (high mobility group box 1): involved in, NAS PMID:6227477; IBA
- HMGB2 (high mobility group box 2): involved in, NAS PMID:6227477; IBA
- MYC (MYC proto-oncogene, bHLH transcription factor): involved in, ISS; IEA
- PCGF1 (polycomb group ring finger 1): involved in, IEA; ISS
- SUDS3 (SDS3 homolog, SIN3A corepressor complex component): involved in, ISS; IEA
- TNP1 (transition protein 1): involved in, ISS; IBA; IEA
- ZNHIT1 (zinc finger HIT-type containing 1): involved in, IEA; ISS

Genes annotated directly: involved in, IEA (157):
A0AAA9SSU7, ACTL6A, ACTR5, ARID1A, ARID1B, ASH1L, ATR, AURKB, BAZ1A, BPTF, BUB1, CDK1, CDK5, CDK9, CECR2, CHD5, CHEK1, CLOCK, CREBBP, DCAF1, DMAP1, DYRK1A, EHMT1, EHMT2, EP300,
ERCC6, EYA2, EZH1, EZH2, F1MNS7, FBL, G3X834, GTF3C4, HASPIN, HDAC1, HDAC10, HDAC11, HDAC2, HDAC5, HDAC7, HIPK4, HIRA, HLTF, HR, ING3, ING4, INO80B, INO80C, JAK2, JMJD1C,
JMJD6, KAT14, KDM2B, KDM3A, KDM3B, KDM4C, KDM6A, KDM6B, KDM8, KMT2B, KMT2C, KMT5B, KMT5C, LOC132344466, MBD2, MBD3, MCRS1, MEAF6, MIER1, MINDY1, MINDY2, MORC2, NAA40, NAA50, NCOA3,
NFKBIZ, NIPBL, NSD1, NSD2, NSD3, NTMT1, NUDT5, PBRM1, PCGF2, PER1, PHC1, PHF10, PHF7, PHF8, PIH1D1, PKN1, POLE3, PRDM16, PRDM2, PRDM6, PRDM8, PRDM9, PRKACA, PRKCB, PRMT2,
PRMT5, PWWP2A, RAD23A, RAD23B, RING1, RIOX1, RIOX2, RNF2, RNF20, RPS6KA4, RSBN1, RSF1, RUVBL1, RYBP, SATB1, SATB2, SETD1A, SETD1B, SETD5, SETD6, SETD7, SETDB2, SETMAR, SFPQ, SIRT3,
SIRT4, SIRT5, SIRT6, SMARCA1, SMARCA2, SMARCA4, SMARCA5, SMARCC1, SMARCD1, SMARCD2, SMARCD3, SMYD1, SMYD2, SMYD3, SOX9, SRCAP, TAF1, TAF9, TBR1, TET1, TFPT, TGM2, TOP1, TP53BP1, UBE2A,
UCHL5, USP16, USP36, USP49, WAC, YY1, ZBTB1

Genes annotated directly: involved in, IEA; IBA (9):
RBBP4, INO80, BAZ1B, CHD8, CHD3, CHD4, JADE1, INO80E, SMARCB1

Genes annotated directly: involved in, IBA; IEA (9):
- ACTL6B (actin like 6B)
- BRPF1 (bromodomain and PHD finger containing 1)
- GATAD2A (GATA zinc finger domain containing 2A)
- KAT2B (lysine acetyltransferase 2B)
- KDM2A (lysine demethylase 2A)
- NPM2 (nucleophosmin/nucleoplasmin 2)
- PADI4 (peptidyl arginine deiminase 4)
- PRMT6 (protein arginine methyltransferase 6)
- RUVBL2 (RuvB like AAA ATPase 2)

Genes annotated directly: involved in, IBA (37):
- F1MF42
- TADA2A (transcriptional adaptor 2A)
- HCFC2 (host cell factor C2)
- E1BMK2
- RBBP7 (RB binding protein 7, chromatin remodeling factor)
- KDM5B (lysine demethylase 5B)
- KDM5C (lysine demethylase 5C)
- KDM7A (lysine demethylase 7A)
- G3MYD1
- LOC524768 (lysine-specific demethylase 4D)
- BRD3 (bromodomain containing 3)
- PHF2 (PHD finger protein 2)
- TADA2B (transcriptional adaptor 2B)
- HMGB4 (high mobility group box 4)
- PRMT8 (protein arginine methyltransferase 8)
- KDM4A (lysine demethylase 4A)
- VPS72 (vacuolar protein sorting 72 homolog)
- MLLT10 (MLLT10 histone lysine methyltransferase DOT1L cofactor)
- NPM3 (nucleophosmin/nucleoplasmin 3)
- HDGF (heparin binding growth factor)
- KDM4B (lysine demethylase 4B)
- HCFC1 (host cell factor C1)
- NPM1 (nucleophosmin 1)
- MLLT6 (MLLT6, PHD finger containing)
- PSIP1 (PC4 and SFRS1 interacting protein 1)
- BRPF3 (bromodomain and PHD finger containing 3)
- CHD7 (chromodomain helicase DNA binding protein 7)
- MYSM1 (Myb like, SWIRM and MPN domains 1)
- KAT2A (lysine acetyltransferase 2A)
- SETD4 (SET domain containing 4)
- HDGFL2 (HDGF like 2)
- CFDP1 (chromatin remodeling protein CFDP1)
- E1BCL3
- CARM1 (coactivator associated arginine methyltransferase 1)
- BRD2 (bromodomain containing 2)
- CHD6 (chromodomain helicase DNA binding protein 6)
- PRMT7 (protein arginine methyltransferase 7)

Genes annotated directly: involved in, ISS (4):
BRCC3, PAK1, VRK1, ZNF274

Complexes and other annotated entities (2):
- lncRNA (ENSBTAG00000051730.2): involved in, IEA
- lncRNA (ENSBTAG00000052369.2): involved in, IEA

Further genes annotated to more specific terms (257):
A0ABI0P6M6, SUV39H1, SETD2, DPY30, BRD7, G3X7M5, SIRT7, USP21, A0ABI0NR42, SETDB1, HELLS, NAP1L5, A0ABI0P7D6, NBN, SPHK2, H1-1, LOC132344503, HIST2H3D, DNMT3A, PHF19, BABAM1, SHPRH, NFAT5, KAT6B, ARB2B,
ASF1B, H3-4, TASOR, DNAJC9, GLMN, A0ABI0NR31, KAT6A, BEND3, H1-0, LOC132344597, A0ABI0P2G5, A0A3Q1M1Z1, PIWIL1, HDAC6, KAT8, LOC132344612, TRIM37, SUZ12, G3MX35, TSPYL5, TET2, LOC528006, H1-8, TASOR2, KAT7,
ALKBH4, A0ABI0P800, MACROH2A1, LOC132344614, LOC614881, SPOCD1, RAD54L2, LOC107131556, FKBP6, PARP2, USP15, A0A3Q1LQC2, NEFH, SUV39H2, UIMC1, PRIMPOL, SET, H2AC21, ZNFX1, TSPYL4, A0ABI0NQC8, GLYR1, LOC132344729, SDR16C5, PHF1,
RBM15B, PPHLN1, SMARCAD1, LOC132344649, GPX1, H1-10, H2BC1, MCM3AP, RRP8, E1B7N2, RBBP5, RNF168, RBM15, KDM1A, TRIP12, TDRD5, PCNA, SIRT2, SAMD7, APOBEC1, CBX1, DNMT3L, TRIM28, H1-4, ATF2,
SUPT4H1, LBR, DDX4, LOC132344508, WBP2, ASH2L, G3N081, LOC132344603, LOC132344513, APLF, RBM14, TET3, H4C12, A0A3Q1LTV2, ATRX, P84227, C18H19orf84, LOC532022, APOBEC2, H1-3, WDR5, MECP2, PCID2, UHRF2, DOT1L,
CGGBP1, LOC132344755, EPOP, CHAF1A, CENPV, RB1, H2AC10, LOC132344488, HAT1, A0A3Q1MJQ1, G3N223, LMNB2, ATF7IP, METTL23, H2AZ2, KMT2D, H2AC6, H1-12, ZNF445, SMYD5, LOC524236, KMT2E, PRMT3, LOC112441545, MSL2,
MACROH2A2, HP1BP3, KAT5, H2AJ, LOC100847716, A0ABI0NTG9, TSPY, LOC526226, NAP1L1, HMGA2, ZNF512, METTL3, P68432, OGG1, A0ABI0NXE0, MYOCD, APEX1, ARID5B, PCGF3, LHX2, CBX3, BAHD1, KMT2A, SPEN, LMNA,
FAM47E, KDM1B, HPF1, AICDA, H2AZ1, CTCFL, A0ABI0NT03, TRMT112, H2AC12, G2E3, A0ABI0P245, A0ABI0P801, SPTY2D1, HDAC8, BAP1, LOC115945178, LOC521092, A0ABI0NQ70, ASF1A, SSRP1, H4C2, PPM1D, LOC100300042, TDG, HDAC9,
LRIF1, USP3, H2AC20, CTPS1, P62803, RIF1, STPG4, SMCHD1, H1-2, KMT5A, SIRT1, H2AL3, ZNF335, SIN3A, NAA60, RAD50, KDM5A, DDX23, SUPT16H, H1-9, EED, A0A3Q1LMY1, SUPT6H, MEN1, DTX3L,
TFAP2C, ATAD2, DDX21, DPPA3, ALKBH1, GRWD1, A0ABI0NTI4, TSPYL1, TDRD3, DCAF13, ATAD2B, H1-5, PIWIL2, TDRD9, TNRC18, HDAC4, RNF8, DAXX, UHRF1, NOC2L, P0C0S9, HDAC3, ARB2A, LOC132344600, TSPYL2,
NAP1L4, PCGF5, H1-6, DNMT1, HIST1H4D, LOC132344584, LOC525863
